Congenital bilateral absence of the vas deferens
Homo sapiens, Enrichr library Rare Diseases GeneRIF ARCHS4 Predictions

Set type: genes associated with a disease
Resource: https://www.ncbi.nlm.nih.gov/gene/about-generif

Genes (200):
ZYX, ABCA7, ADA2, ADGRE5, AP5B1, FZD1, ARAP1, SIRPB1, CFP, SLC12A9, SH2D3C, SMAP2, PLXDC1, FGR, PHOSPHO1, THEMIS2, HLA-A, NBEAL2, ATG16L2, NCF2, CSK, MYO1F, JAK3, VAV1, SLC11A1,
PIK3CD, CCDC88B, RP11-366I13.3, RAC2, TRMT9B, RASGRP4, HK3, AKNA, GLIPR2, LLNLF-173C4.2, MGAT1, PPP1R18, CDC50B, CEACAM3, DPEP2, RPS6KA1, STK10, TCIRG1, NCF4, PRMT2IP, STXBP2, ARHGAP4, SPI1, GNAI2, RIN3,
RASSF5, S1PR4, WIF1, RASGRP2, NCF1C, NADK, NLRC5, EFHD2, ADGRG3, SECTM1, C11orf21, MYD88, PLCB2, LILRA1, EHBP1L1, LILRA2, ADGRE2, TNFRSF1B, OSCAR, APOBR, CYTH1, GRK2, RGS14, PTAFR, ADAM8,
MSRB1, SUSD6, RP11-34P13.15, PTPN6, LGALS9, ARHGAP27, SIGLEC5, SNAP23, FPR1, CORO1A, ADCY7, STX11, PSTPIP1, RP4-669L17.8, ELL, GPSM3, ITGAX, SIPA1, MYO1G, C5AR1, ELF4, RARA, LYN, ANXA4, PIK3R5,
CYTH4, RASAL3, DENND1C, R3HDM4, HCK, TLN1, ARHGAP30, UGT3A2, TREML2, SLC4A4, RNF166, CXCR1, BNIP5, CDC42SE1, PPM1M, NRROS, TNFRSF10C, FRAT1, IFITM2, IRF1, RPL32P33, HLA-C, NFAM1, PRKCD, LRRC25,
SHKBP1, SELPLG, LRP10, CSF2RB, ARHGEF1, FMNL1, HLA-B, GLT1D1, UNC13D, LILRA6, ADRA1D, HLA-E, DOK3, STAT6, IL17RA, SIGLEC14, PILRA, ZDHHC18, LRCH4, TSPAN8, PLEKHO2, NOD2, TYK2, PSD4, PPM1F,
ARID5A, MMP25, TRAPPC14, ALOX5, CORO7, TMC8, S100A11, SH3BP1, LILRB2, KLF2, TFEB, ABTB1, AC018755.18, SIGLEC9, FERMT3, CD300LB, ATP2A3, LIPI, PTPN18, NCF1B, ARRB2, ICAM3, CTDSP1, FGD3, TRIM38,
ARHGAP45, LAPTM5, TBXAS1, HCLS1, VSIR, LILRB3, SIRPB2, CEACAM7, WIPF1, STK40, WAS, LSP1, ORAI1, MOB3A, VASP, TCN1, GMIP, ARHGAP9, RHOG, CD37, FAM157A, VNN1, NCF1, KCNE3, DOK2
